# ATF4 (activating transcription factor 4)

Organism: Homo sapiens
Source: ChEA3 tissue library, adipose
Content: genes co-expressed with the factor in samples of this tissue

Co-expressed genes (300):
FLOT1, FAM50A, SLC25A28, VAMP5, NR2C2AP, CHMP4B, RAB24, DXO, UBXN1, BANF1, MYL12B, CD2BP2, PSMC5, NENF, MED10, VMA22, STX5, EDF1, PHF1, S100A10, PEF1, ARF5, ZFAND2B, RPS7, NELFE,
ABHD14B, MAF1, TRMT112, BRI3, SAP18, DNAJC8, PDAP1, EIF4EBP3, TUSC2, CNPPD1, RASSF1, LGALS3, DNAJB2, WDR83OS, RBM22, CCDC12, RPL11, NAXD, HOXC9, DYNLRB1, CCDC107, PFDN5, MOB2, RPL12, CZIB,
PSMG2, CD99, SAT2, RPL27, TNIP2, APH1A, ZFYVE19, SSU72, WDR45, COMMD7, WDR45B, TOMM6, COPZ2, PSMB4, VEGFB, SELENOW, CSNK2B, IFT43, BTF3, TPD52L2, RPL36A, SLC39A1, FAM156B, PSMC3, UCK1,
RPS17, FAM32A, RTRAF, NEDD8, ROM1, THOC7, ISCU, GORASP1, CHMP2A, RING1, RPS24, GMPR2, CDC37, STX8, DDIT3, PSMD4, TRIR, RPL24, CYSTM1, RNF167, POLR3GL, FBXW4, PSMD13, BRF2, SRP14,
CPSF4, RP11-572P18.1, MANBAL, RPL30, MRPL24, ATP5MC2, RP9, TRAPPC3, DHPS, SOD1, POLR2J, RPL19, GABARAPL2, C1QTNF5, RER1, SNU13, SDR39U1, RPL26, RPL8, SURF1, LSM2, CRIP1, RPL36AL, RPL37, GNL1,
BRK1, CMTM3, DTNBP1, INPP1, SUPT4H1, UNC50, TMEM109, PARL, RAB5C, TRIP10, RPL15, BLOC1S1, IFNGR2, TMEM200B, RPL35A, PSMB1, METTL5, TUBG2, UBA52, CD63, RNF5, RHEB, AC110615.1, SVBP, PPP1R7,
SERF2, SSR2, TNFSF12, FAM167B, CIB1, CIAO2B, ARL8A, GPR108, SBDS, GNG11, IFI35, RAMP2, COPRS, PRR14, KLHDC3, MYL12A, MT-ND3, BOD1, DAD1, CCS, TOMM7, RRAS, MEAF6, PARK7, DYNLL1,
TPRG1L, LYRM9, SNRPA, CD151, TMSB10, RBIS, DPH7, CISD3, HSPB2, DCTN2, NAA20, RANGRF, CD40, MFF, CD99L2, CHKB, PIH1D1, UBE2E3, TMEM205, FAU, TMA7, RPS27A, USF2, RGCC, NPRL2,
C3orf18, PSMB8, RPS27, CAPNS1, RPL34, TEAD2, UFC1, DUT, S100A11, VPS28, COMMD6, ICAM2, MTCH1, DDAH2, KAT2A, PET100, B3GALT4, VPS72, PDCD5, TMEM50A, NGDN, SNAPIN, EIF3K, POLR2C, DNAJB1,
RPL35, EIF2D, RPL29, MGST2, CFAP298, MRPS21, CUEDC2, ERH, CRYAB, ZNF706, CENPT, PPM1M, SH3GL1P3, MAPK3, SPCS2, TMEM35B, EIF2B5, RPL10, GTF3A, QARS, ATRAID, METTL25B, PXDC1, COX4I1, PPIH,
EAPP, COX7A1, PSMB6, PRPF19, SART1, RPS12, APEX1, FRS3, GTF2H4, SYF2, RAMP3, TMEM42, NTAN1, TMIE, RPS25, SUMO3, AUP1, PPP2CB, NAPA, RPL23, DEDD, PAIP1, TAGLN2, NME4, MRPL9,
IL3RA, NCOA5, PFDN1, PKN1, COX4I2, DAXX, RNF220, ABITRAM, EIF1B, RGL2, ASPRV1, TMEM9, FRG1, TMEM204, ESD, MT-CO2, RASL11A, PFDN6, BUD23, HABP4, TMUB2, ZCRB1, SNRPF, C16orf86, PIP4P1
